Disease: autosomal recessive cutis laxa type IID
Species: Xenopus tropicalis
Database: Alliance of Genome Resources disease annotations
Description: An autosomal recessive cutis laxa type II classic type that is characterized by generalized skin wrinkling with sparse subcutaneous fat and dysmorphic progeroid facial featuret and that has material basis in homozygous mutation in the ATP6V1A gene on chromosome 3q13.
Identifier: DOID:0070129
Synonyms: ARCL2D; AUTOSOMAL RECESSIVE CUTIS LAXA TYPE 2D
Parent terms: is a autosomal recessive cutis laxa type II classic type
Evidence codes: IEA electronic annotation

Associated genes (2):
- atp6v1a (ATPase H+ transporting V1 subunit A): implicated via orthology, IEA based on ATP6V1A (Hsa)
- atp6v1al (ATPase, H+ transporting, lysosomal 70kDa, V1 subunit A like): implicated via orthology, IEA based on ATP6V1A (Hsa)
